Organism: Homo sapiens
Source: MSigDB 2026.2.Hs, Human Phenotype Ontology

Members (66):
- TRIP13 (thyroid hormone receptor interactor 13)
- DOHH (deoxyhypusine hydroxylase)
- DHCR7 (7-dehydrocholesterol reductase)
- ODC1 (ornithine decarboxylase 1)
- STX1A (syntaxin 1A)
- LZTR1 (leucine zipper like post translational regulator 1)
- METTL27 (methyltransferase like 27)
- DNAJC30 (DnaJ heat shock protein family (Hsp40) member C30)
- MUSK (muscle associated receptor tyrosine kinase)
- BAZ1B (bromodomain adjacent to zinc finger domain 1B)
- GTF2I (general transcription factor IIi)
- BUB1 (BUB1 mitotic checkpoint serine/threonine kinase)
- BMPER (BMP binding endothelial regulator)
- VPS37D (VPS37D subunit of ESCRT-I)
- ARSL (arylsulfatase L)
- MED16 (mediator complex subunit 16)
- RFC2 (replication factor C subunit 2)
- CLIP2 (CAP-Gly domain containing linker protein 2)
- FGFR3 (fibroblast growth factor receptor 3)
- ANKRD11 (ankyrin repeat domain 11)
- RAB34 (RAB34, member RAS oncogene family)
- LBR (lamin B receptor)
- GTF2IRD2 (GTF2I repeat domain containing 2)
- HNRNPK (heterogeneous nuclear ribonucleoprotein K)
- BUB3 (BUB3 mitotic checkpoint protein)
- TBL2 (transducin beta like 2)
- PIGN (phosphatidylinositol glycan anchor biosynthesis class N)
- NIPBL (NIPBL cohesin loading factor)
- BUD23 (BUD23 rRNA methyltransferase and ribosome maturation factor)
- DMRT2 (doublesex and mab-3 related transcription factor 2)
- FIG4 (FIG4 phosphoinositide 5-phosphatase)
- BUB1B (BUB1 mitotic checkpoint serine/threonine kinase B)
- STAG1 (STAG1 cohesin complex component)
- MYL11 (myosin light chain 11)
- RAP1B (RAP1B, member of RAS oncogene family)
- NSD1 (nuclear receptor binding SET domain protein 1)
- SMC3 (structural maintenance of chromosomes 3)
- WWOX (WW domain containing oxidoreductase)
- DHPS (deoxyhypusine synthase)
- ELN (elastin)
- NKX2-5 (NK2 homeobox 5)
- SRSF1 (serine and arginine rich splicing factor 1)
- ATN1 (atrophin 1)
- LIMK1 (LIM domain kinase 1)
- BRD4 (bromodomain containing 4)
- TRIP11 (thyroid hormone receptor interactor 11)
- MAU2 (MAU2 sister chromatid cohesion factor)
- VAC14 (VAC14 component of PIKFYVE complex)
- CEP57 (centrosomal protein 57)
- FKBP6 (FKBP prolyl isomerase family member 6 (inactive))
- COG8 (component of oligomeric golgi complex 8)
- CSGALNACT1 (chondroitin sulfate N-acetylgalactosaminyltransferase 1)
- TMEM270 (transmembrane protein 270)
- LSM7 (LSM7 homolog, U6 small nuclear RNA and mRNA degradation associated)
- GPC6 (glypican 6)
- GTF2IRD1 (GTF2I repeat domain containing 1)
- SMC1A (structural maintenance of chromosomes 1A)
- RAD21 (RAD21 cohesin complex component)
- ADARB1 (adenosine deaminase RNA specific B1)
- NCF1 (neutrophil cytosolic factor 1)
- TXNDC15 (thioredoxin domain containing 15)
- EIF4H (eukaryotic translation initiation factor 4H)
- EPHB4 (EPH receptor B4)
- HDAC8 (histone deacetylase 8)
- RNU5B-1 (RNA, U5B small nuclear 1)
- UGGT1 (UDP-glucose glycoprotein glucosyltransferase 1)

Gene list: HP_INCREASED_NUCHAL_TRANSLUCENCY
Increased nuchal translucency. Nuchal translucency is the sonographic appearance of subcutaneous accumulation of liquid in the back of the fetal neck in the first trimester of pregnancy (11-14 gestational weeks of pregnancy). [https://orcid.org/0000-0002-0736-9199, PMID:12751779, PMID:15846173, PMID:28511453]
Exact source: HP:0010880
